Organism: Rattus norvegicus
Source: miEAA, GO Annotations indirect mature

microRNAs (4):
- rno-miR-292-5p
- rno-miR-145-5p
- rno-miR-30a-5p
- rno-miR-30e-5p

microRNA set: regulation of endocytosis (GO:0030100)
